Organism: Mus musculus
Source: Enrichr library MGI Mammalian Phenotype 2017
Set type: genes associated with a phenotype

Genes (10):
Gpr37l1, Bmi1, Uggt1, Apc2, Dab1, Pomk, Edaradd, Rpl27a, Bicd2, Unc5c

Set: MP:0009956 abnormal cerebellar layer morphology
